# MYCL (MYCL proto-oncogene, bHLH transcription factor)

Organism: Homo sapiens
Source: ChEA3 tissue library, innate immunity
Content: genes co-expressed with the factor in samples of this tissue

Co-expressed genes (300):
KCNA5, ZFAT, NLRP7, RP11-356M20.1, SLA2, CCR2, ERLN, ABHD15, SMIM5, RPS6KA4, TRBV1, KCNG2, CLEC4C, SPIB, KLHL33, MAP2K6, PLAC8, CLIC3, LILRA4, AC005041.11, GAPT, TMIGD2, AC008984.6, MYOM1, PAFAH2,
GZMB, FUT7, MPEG1, INPP4A, ITM2C, ARHGAP9, IL18R1, SMPD3, TTC39A, PHEX, OR3A3, CARD11, TCF4, IGHD2-15, SELPLG, AMN, JAML, JCHAIN, PLXNA4, P2RY14, SIDT1, NR5A1, FHIP1A, SERPINF2, CCDC186,
SLC12A3, HRNR, FCHSD2, PLD4, NPM1P25, PIK3CD, UGCG, GLRX5, LTB, EPHA2, ETS1, CLCN5, SELL, KCNK16, SCAMP5, MMP23A, GRAMD1B, RGS7, UNC119, HEATR5B, CUX2, SPNS3, EPS8L2, PTCRA, SULF2,
DCK, MYCBP, AZIN2, BCL7A, PALD1, HMHB1, FAM201B, MMP23B, PACSIN1, LIME1, CCDC69, IRF8, TATDN3, ZNF852, MZB1, CAT, SLC25A47P1, CARMIL2, CD2AP, LDC1P, ARL5C, PRKCB, REPIN1, MMRN1, HERPUD1,
LAMP5, TXNDC5, ARHGAP27, MTMR1, ERN1, DHTKD1, CTD-2547E10.6, BLNK, RP11-100G15.10, IGHJ2P, VIPR2, KCNK17, KCNK1, NHLRC4, OFD1, DRD4, FES, SPCS1, MIF4GD, RNASE6, RP11-146E23.2, RPS3A, PLVAP, ZP1, RAP1GAP2,
MAN2A2, SH2D3C, SLC35F3, EIF2AK4, RP5-1092L12.2, MBL3P, LRRC26, NOTCH4, IGHD3-16, IGHD3-10, BTLA, SCT, MLECP1, NEK8, TTC7A, POLB, CNOT8, MRPL51P2, ZBTB33, FCHO1, TDRD1, ATP7B, ZFHX3, RGS18, RPS27,
IDH3A, CIB2, SLC9C2, SNX18, EMB, PPM1J, CSF2RB, IRF7, NECTIN1, TLR9, S1PR4, IGHJ1P, L3MBTL3, RHEX, RUNX2, OTULINL, RP11-330H6.5, GPR39, AC007253.1, MRTFA, KDM5A, KCTD5, RGS14, SCARA5, WNT10A,
SH2D7, PLCXD2, CBFA2T3, RAP1GDS1, UBE2J1, SLC15A4, MDN1, BNIP3P41, RFXAP, IL16, LIMD1, DSN1, NUDT17, ARHGEF6, GUCY1A1, NAGA, AKNA, NGLY1, ZNF354B, ZDHHC17, CPLX1, ITCH, ATAD2B, RPS23, SNX29P1,
MTMR10, SIT1, KLRF2, TARBP1, KHK, KRT5, WDR49, IKZF1, RASD1, RABGAP1L, FMO2, ADD3, SEL1L3, IGHD2-8, KRT8P5, KCTD19, WDFY4, BSPRY, SERPINF1, NIN, CD74, CBX6, NAPSB, GP5, RNF5,
ZNF589, SAMD13, CDKN2D, EPHB1, BCL11A, ZSCAN16, FLT3, NIBAN3, MRPS31P4, UPK3A, SMC6, TM9SF2, RIMS3, FAM43A, IGHD3-22, BTAF1, FAABTP, ATOSA, SLC7A6, CXCR2, PAXX, RASSF7, RBL2, GPD1L, ROGDI,
GPATCH11, PBX2, CA8, GDPD5, GABRD, SLC12A9, IGHD3-3, CRYM, CEP128, BICD2, C10orf105, UTRN, TTC13, COL24A1, ARRDC5, AP000349.1, AP000349.2, SCN9A, ATP2A3, SYK, CSN1S1, ST3GAL2, AC018634.9, INPP5D, ZNF736,
RASGRP2, CTD-2165H16.3, CTD-2117L12.3, HLA-DOA, SEPTIN1, HHEX, SF3A3P2, CTD-2514C3.1, UVRAG, SLC9A7, TRAF4, PPM1F, NACA, HIGD1A, GUCY2D, TEP1, RP11-403P17.5, DCPS, CPPED1, ST6GALNAC4, RP11-456A14.1, USP24, C12orf75, NADK, PFKFB2
